Organism: Homo sapiens
Source: Rat Genome Database disease ontology annotations
Evidence codes: IAGP association of genotype and phenotype

Genes annotated directly (59):
- PURA (purine rich element binding protein A): IAGP from ClinVar; IAGP from ClinVar PMID:25741868
- RAC1 (Rac family small GTPase 1): IAGP from ClinVar PMID:25741868
- STEEP1 (STING1 ER exit protein 1): IAGP from ClinVar PMID:25741868
- CHD7 (chromodomain helicase DNA binding protein 7): IAGP from ClinVar PMID:16400610; IAGP from ClinVar PMID:16763960; IAGP from ClinVar PMID:22033296; 1 more
- CHAMP1 (chromosome alignment maintaining phosphoprotein 1): IAGP from ClinVar PMID:23020937
- ARID1B (AT-rich interaction domain 1B): IAGP from ClinVar; IAGP from ClinVar PMID:22426309; IAGP from ClinVar PMID:25533962
- NFIX (nuclear factor I X): IAGP from ClinVar PMID:25741868
- STAG2 (STAG2 cohesin complex component): IAGP from ClinVar PMID:28492532
- COL1A2 (collagen type I alpha 2 chain): IAGP from ClinVar PMID:16705691
- ACTL6A (actin like 6A): IAGP from ClinVar PMID:25741868
- SMARCB1 (SWI/SNF related BAF chromatin remodeling complex subunit B1): IAGP from ClinVar PMID:23906836
- OTOA (otoancorin): IAGP from ClinVar PMID:28492532
- OCRL (OCRL inositol polyphosphate-5-phosphatase): IAGP from ClinVar PMID:19390221
- MYBPC1 (myosin binding protein C1): IAGP from ClinVar PMID:25741868
- ERF (ETS2 repressor factor): IAGP from ClinVar PMID:25741868
- UBE3B (ubiquitin protein ligase E3B): IAGP from ClinVar PMID:23687348; IAGP from ClinVar PMID:25741868
- SMC1A (structural maintenance of chromosomes 1A): IAGP from ClinVar PMID:25125236
- F11 (coagulation factor XI): IAGP from ClinVar PMID:15026311
- COL2A1 (collagen type II alpha 1 chain): IAGP from ClinVar PMID:20179744
- SCN2A (sodium voltage-gated channel alpha subunit 2): IAGP from ClinVar PMID:25741868
- CC2D1A (coiled-coil and C2 domain containing 1A): IAGP from ClinVar PMID:25741868
- AMER1 (APC membrane recruitment protein 1): IAGP from ClinVar PMID:19079258
- CAMK2D (calcium/calmodulin dependent protein kinase II delta): IAGP from ClinVar PMID:25741868
- CPLANE1 (ciliogenesis and planar polarity effector complex subunit 1): IAGP from ClinVar PMID:25741868
- MEGF10 (multiple EGF like domains 10): IAGP from ClinVar PMID:25741868
- CNTNAP1 (contactin associated protein 1): IAGP from ClinVar PMID:25741868
- CAMK2A (calcium/calmodulin dependent protein kinase II alpha): IAGP from ClinVar PMID:25741868
- CACNA1E (calcium voltage-gated channel subunit alpha1 E): IAGP from ClinVar PMID:17660294
- PTPN11 (protein tyrosine phosphatase non-receptor type 11): IAGP from ClinVar PMID:11704759
- WNK3 (WNK lysine deficient protein kinase 3): IAGP from ClinVar PMID:25741868
- TBCK (TBC1 domain containing kinase): IAGP from ClinVar PMID:16199547; IAGP from ClinVar PMID:25741868
- PAK3 (p21 (RAC1) activated kinase 3): IAGP from ClinVar PMID:25741868
- PPP2R1A (protein phosphatase 2 scaffold subunit Aalpha): IAGP from ClinVar PMID:25741868
- EPG5 (ectopic P-granules 5 autophagy tethering factor): IAGP from ClinVar PMID:25741868
- MECP2 (methyl-CpG binding protein 2): IAGP from ClinVar PMID:10508514; IAGP from ClinVar PMID:32581362
- SLC2A10 (solute carrier family 2 member 10): IAGP from ClinVar PMID:17935213
- MAGEL2 (MAGE family member L2): IAGP from ClinVar PMID:25473036
- CHD4 (chromodomain helicase DNA binding protein 4): IAGP from ClinVar PMID:25741868
- LAMA2 (laminin subunit alpha 2): IAGP from ClinVar PMID:25741868
- PIK3CA (phosphatidylinositol-4,5-bisphosphate 3-kinase catalytic subunit alpha): IAGP from ClinVar PMID:25741868
- GNAS (GNAS complex locus): IAGP from ClinVar PMID:11784876
- PIGO (phosphatidylinositol glycan anchor biosynthesis class O): IAGP from ClinVar PMID:25741868
- SMARCA4 (SWI/SNF related BAF chromatin remodeling complex subunit ATPase 4): IAGP from ClinVar PMID:21163964; IAGP from ClinVar PMID:25741868
- LOXL3 (lysyl oxidase like 3): IAGP from ClinVar PMID:25741868
- COLQ (collagen like tail subunit of asymmetric acetylcholinesterase): IAGP from ClinVar PMID:25741868
- TLK2 (tousled like kinase 2): IAGP from ClinVar PMID:25741868
- CUL4B (cullin 4B): IAGP from ClinVar PMID:17236139
- POLG (DNA polymerase gamma, catalytic subunit): IAGP from ClinVar PMID:11555352; IAGP from ClinVar PMID:12210792
- AGTPBP1 (ATP/GTP binding carboxypeptidase 1): IAGP from ClinVar PMID:25741868
- MT-ND5 (mitochondrially encoded NADH dehydrogenase 5): IAGP from ClinVar PMID:18977334
- DDX3X (DEAD-box helicase 3 X-linked): IAGP from ClinVar PMID:25741868
- ZSWIM6 (zinc finger SWIM-type containing 6): IAGP from ClinVar PMID:25741868
- FOXG1 (forkhead box G1): IAGP from ClinVar PMID:28492532
- PDCD10 (programmed cell death 10): IAGP from ClinVar PMID:15543491
- TOMM70 (translocase of outer mitochondrial membrane 70): IAGP from ClinVar PMID:25741868
- KMT2A (lysine methyltransferase 2A): IAGP from ClinVar PMID:25741868
- EEF1A2 (eukaryotic translation elongation factor 1 alpha 2): IAGP from ClinVar PMID:25741868
- PGAP3 (post-GPI attachment to proteins phospholipase 3): IAGP from ClinVar PMID:25741868
- PTPRU (protein tyrosine phosphatase receptor type U): IAGP from ClinVar PMID:25741868

Genes annotated directly: IAGP from ClinVar (10):
- BRPF1 (bromodomain and PHD finger containing 1)
- DHX9 (DExH-box helicase 9)
- EIF2S3 (eukaryotic translation initiation factor 2 subunit gamma)
- EIF5A (eukaryotic translation initiation factor 5A)
- KANSL1 (KAT8 regulatory NSL complex subunit 1)
- KDM5B (lysine demethylase 5B)
- KMT2B (lysine methyltransferase 2B)
- KMT2C (lysine methyltransferase 2C)
- KMT5B (lysine methyltransferase 5B)
- UNC80 (unc-80 subunit of NALCN channel complex)

Disease: laryngomalacia
A laryngeal disease that is characterized by inward collapse of flaccid supraglottic structures during inspiration. The most common symptom is noisy breathing (stridor) that is often worse when the infant is on his/her back or crying.
Identifier: DOID:0080833
Synonyms: chondromalacia of larynx; congenital laryngomalacia; laryngomalacias; larynx chondromalacia; larynx chondromalacias
Parent terms: is a physical disorder; is a cartilage disease; is a laryngeal disease; is a Musculoskeletal Abnormalities
